Relations of Homo sapiens PIK3R3 in curated interaction databases, through Pathway Commons

PIK3R3 interacts with ABCB6 (IntAct/BioGRID) [PMID 18230642, 18624398]; ABI1 (IntAct) [PMID 20598684]; ABL2 (IntAct/BioGRID) [PMID 25814554]; ACVR2B (BioGRID) [PMID 33961781]; ALDH3B1 (IntAct/BioGRID) [PMID 28514442, 33961781]; AMBP (IntAct/BioGRID) [PMID 18230642, 18624398]; AMHR2 (BioGRID) [PMID 33961781]; ANKS1A (IntAct/BioGRID) [PMID 25814554]; ANTKMT (IntAct/BioGRID) [PMID 32296183]; AR (IntAct/BioGRID) [PMID 24728074]; ARID4B (IntAct/BioGRID) [PMID 32296183]; ARL6IP4 (IntAct/BioGRID) [PMID 25814554]; AUNIP (IntAct/BioGRID) [PMID 25814554]; AVPR1B (BioGRID) [PMID 33961781]; AXL (BIND/HPRD) [PMID 12470648]; BLK (IntAct/BioGRID) [PMID 32296183]; BLZF1 (IntAct/BioGRID) [PMID 32296183]; BRK1 (IntAct/BioGRID) [PMID 25814554]; BTK (IntAct/BioGRID) [PMID 25814554]; BTN2A1 (BioGRID) [PMID 26186194]; C16orf54 (BioGRID) [PMID 33961781]; C3orf36 (IntAct/BioGRID) [PMID 32296183]; CAMK1 (IntAct/BioGRID) [PMID 25814554]; CBL (IntAct/BioGRID) [PMID 25814554]; CCDC14 (IntAct/BioGRID) [PMID 25814554].
PIK3R3 interacts with CCDC196 (IntAct/BioGRID) [PMID 32296183]; CCDC33 (IntAct/BioGRID) [PMID 25814554]; CCDC89 (IntAct/BioGRID) [PMID 32296183]; CD19 (IntAct) [PMID 8647200]; CEP126 (IntAct/BioGRID) [PMID 21900206]; CEP19 (IntAct/BioGRID) [PMID 25814554, 32296183]; CHRDL2 (IntAct/BioGRID) [PMID 32296183]; CHRM3 (BioGRID) [PMID 33961781]; CIMIP2B (IntAct/BioGRID) [PMID 32296183]; CLNK (IntAct/BioGRID) [PMID 25814554]; CRBN (IntAct/BioGRID) [PMID 25814554]; CRK (IntAct/BioGRID) [PMID 19380743, 25814554]; CRYBA2 (IntAct/BioGRID) [PMID 25814554]; CX3CL1 (BioGRID) [PMID 33961781]; DARS1 (IntAct/BioGRID) [PMID 21900206]; DCAF8 (IntAct/BioGRID) [PMID 25814554]; DDR1 (IntAct) [PMID 22057045]; DISC1 (IntAct/BioGRID) [PMID 32296183]; DNAJC5 (BioGRID) [PMID 33957083]; DOCK5 (BioGRID) [PMID 33961781]; DRAP1 (IntAct/BioGRID/HPRD) [PMID 16189514, 31515488, 32296183]; DSN1 (IntAct/BioGRID) [PMID 21900206]; E2F6 (IntAct/BioGRID) [PMID 25814554]; EFNB2 (BioGRID) [PMID 26186194]; EGFR (IntAct/BioGRID) [PMID 16273093, 22973453, 24658140, 25241761, 25402006, 31980649].
PIK3R3 interacts with EGLN3 (BioGRID) [PMID 26972000]; EHD2 (IntAct/BioGRID) [PMID 28514442, 33961781]; ENKD1 (IntAct/BioGRID) [PMID 32296183]; EPHA2 (IntAct/BioGRID) [PMID 35384245]; EPHA5 (IntAct/BioGRID) [PMID 35384245]; ERBB2 (IntAct/BioGRID) [PMID 16273093, 22973453, 35384245]; ERBB3 (IntAct/BioGRID) [PMID 16273093, 22973453, 24189400]; ERBB4 (BioGRID) [PMID 22973453]; ESR1 (HPRD) [PMID 15001646]; FBN3 (IntAct/BioGRID) [PMID 21900206]; FER (IntAct/BioGRID) [PMID 25814554]; FGB (IntAct/BioGRID) [PMID 21900206]; FGFR4 (IntAct/BioGRID) [PMID 35384245]; FLRT1 (IntAct/BioGRID) [PMID 28514442, 33961781]; FNDC8 (IntAct/BioGRID) [PMID 32296183]; FOXO1 (BioGRID) [PMID 25814554]; FRS3 (IntAct/BioGRID) [PMID 25814554]; FSD2 (IntAct/BioGRID) [PMID 25416956]; FYN (IntAct/BioGRID) [PMID 25814554]; GAB1 (IntAct/BioGRID) [PMID 8596638, 24728074]; GC (IntAct/BioGRID) [PMID 18230642, 18624398]; GPC4 (BioGRID) [PMID 35271311]; GRB2 (IntAct/BioGRID) [PMID 21706016, 32296183]; HAVCR2 (IntAct/BioGRID) [PMID 28514442, 33961781]; HCK (IntAct/BioGRID) [PMID 25814554].
PIK3R3 interacts with HEPACAM2 (BioGRID) [PMID 26186194]; HNF4A (BIND) [PMID 14988562]; HNRNPL (BioGRID) [PMID 28611215]; HROB (IntAct/BioGRID) [PMID 25814554]; HSH2D (IntAct/BioGRID) [PMID 25814554]; HSPD1 (BioGRID) [PMID 35271311]; HTT (IntAct) [PMID 17500595, 32814053]; IGF1R (IntAct/DIP/BioGRID/HPRD) [PMID 9415396, 9524259, 17360667, 25241761]; IL20RA (BioGRID) [PMID 33961781]; INSR (HPRD) [PMID 9524259]; IQUB (IntAct/BioGRID) [PMID 25814554]; IRS1 (IntAct/BioGRID/HPRD) [PMID 7542745, 9415396, 10417350, 25814554]; IRS2 (IntAct/BioGRID/HPRD) [PMID 10417350, 28514442, 33961781]; IRS4 (IntAct/BioGRID) [PMID 25036637, 33961781]; ITGB3BP (IntAct/BioGRID) [PMID 32296183]; KARS1 (IntAct/BioGRID) [PMID 21900206]; KCNE3 (BioGRID) [PMID 33961781]; KHDRBS1 (IntAct/BioGRID) [PMID 21988832]; KIAA0408 (IntAct/BioGRID) [PMID 32296183]; KIF2A (IntAct) [PMID 31585087]; KIT (IntAct/BioGRID) [PMID 24728074]; KLC2 (IntAct/BioGRID) [PMID 21900206]; KLF15 (IntAct/BioGRID) [PMID 25814554]; KMT2B (IntAct/BioGRID) [PMID 25814554]; L3MBTL3 (IntAct/BioGRID) [PMID 25416956, 31515488, 32296183].
PIK3R3 interacts with LAMP1 (IntAct/BioGRID) [PMID 29568061, 34079125]; LAP3 (IntAct/BioGRID) [PMID 32296183]; LNX2 (IntAct/BioGRID) [PMID 21516116]; LTK (IntAct/BioGRID) [PMID 35384245]; LUC7L2 (IntAct/BioGRID) [PMID 21900206]; LYN (BioGRID) [PMID 23503679]; MANSC1 (BioGRID) [PMID 33961781]; MBIP (IntAct/BioGRID) [PMID 19060904, 31515488]; MECOM (IntAct/BioGRID) [PMID 25814554]; MET (IntAct/BioGRID) [PMID 24728074]; METTL27 (IntAct/BioGRID) [PMID 25814554]; MICAL1 (IntAct/BioGRID) [PMID 21900206]; MTF2 (IntAct/BioGRID) [PMID 25814554]; NAB2 (IntAct/BioGRID) [PMID 32296183]; NCK1 (IntAct/BioGRID) [PMID 25814554]; NEBL (IntAct/BioGRID) [PMID 32296183]; NEDD9 (IntAct/BioGRID) [PMID 32296183]; NFKB1 (HPRD) [PMID 16456542]; NISCH (IntAct/BioGRID) [PMID 28514442, 33961781]; NLGN3 (IntAct/BioGRID) [PMID 28514442, 33961781]; NTRK1 (IntAct/BioGRID) [PMID 35384245]; NTRK2 (IntAct/BioGRID) [PMID 35384245]; OLFM3 (BioGRID) [PMID 33961781]; OLIG1 (IntAct/BioGRID) [PMID 25814554]; ORM1 (IntAct/BioGRID) [PMID 18230642, 18624398].
PIK3R3 interacts with OTUD7B (IntAct/BioGRID) [PMID 25814554]; PACRGL (IntAct/BioGRID) [PMID 25814554]; PARD6A (IntAct/BioGRID) [PMID 25814554]; PBX4 (IntAct/BioGRID) [PMID 32296183]; PCDHB5 (IntAct/BioGRID) [PMID 25814554]; PDGFRA (IntAct/BioGRID) [PMID 35384245]; PDGFRB (BIND/IntAct/BioGRID/HPRD) [PMID 11172806, 16456542, 25241761]; PELI3 (IntAct/BioGRID) [PMID 25814554]; PELO (IntAct/BioGRID) [PMID 25814554]; PIBF1 (BioGRID) [PMID 33961781]; PIK3CA (IntAct/BioGRID/HPRD) [PMID 9415396, 22402981, 25814554, 26496610, 28514442, 33961781 and 2 more]; PIK3CB (IntAct/BioGRID) [PMID 22402981, 25814554, 28514442, 33961781]; PIK3CD (IntAct/BioGRID) [PMID 28514442, 32296183, 33961781]; PIK3R1 (IntAct/BioGRID/HPRD) [PMID 16456542, 28514442, 33961781, 35271311]; PIK3R2 (IntAct/BioGRID/HPRD) [PMID 16456542, 19380743, 26186194, 28169297, 28514442, 33961781]; PLAAT4 (IntAct/BioGRID) [PMID 32296183]; PLB1 (IntAct/BioGRID) [PMID 25814554]; PLEKHF2 (IntAct/BioGRID) [PMID 32296183]; PLEKHS1 (IntAct/BioGRID) [PMID 25814554]; PPARA (IntAct/BioGRID) [PMID 25814554]; PPP1R12B (IntAct/BioGRID) [PMID 25814554]; PPP4R1L (BioGRID) [PMID 33961781]; PRKAR1B (IntAct/BioGRID) [PMID 32296183]; PSME1 (IntAct/BioGRID) [PMID 21900206]; PTK2 (IntAct/BioGRID) [PMID 22402981, 25814554, 32296183].
PIK3R3 interacts with PTP4A3 (IntAct/BioGRID) [PMID 27880917]; PTPN11 (IntAct) [PMID 35384245]; PWP1 (IntAct) [PMID 25814554]; QARS1 (IntAct/BioGRID) [PMID 21900206]; RAB11A (IntAct) [PMID 25814554]; RAB35 (BioGRID) [PMID 34079125]; RB1 (BIND/BioGRID/HPRD) [PMID 12588990]; RBP7 (IntAct/BioGRID) [PMID 25814554]; RELT (BioGRID) [PMID 26186194]; RHOA (BioGRID) [PMID 31871319]; RHOQ (BioGRID) [PMID 31871319]; RING1 (IntAct/BioGRID) [PMID 18230642, 18624398]; RIPK4 (IntAct/BioGRID) [PMID 26972000]; ROR2 (IntAct/BioGRID) [PMID 35384245]; RUSC1 (IntAct/BioGRID) [PMID 32296183]; SERF1A (IntAct/BioGRID) [PMID 18230642, 18624398]; SERF1B (IntAct/BioGRID) [PMID 18230642, 18624398]; SERTAD2 (IntAct/BioGRID) [PMID 32296183]; SH2D2A (IntAct/BioGRID) [PMID 25814554]; SKAP1 (BioGRID) [PMID 26186194]; SLC31A1 (BioGRID) [PMID 33961781]; SOCS4 (IntAct/BioGRID) [PMID 25814554]; SOCS6 (IntAct/BioGRID) [PMID 25814554, 26186194, 33961781]; SPATA32 (IntAct/BioGRID) [PMID 32296183]; SPMIP6 (IntAct/BioGRID) [PMID 32296183].
PIK3R3 interacts with SPSB2 (IntAct/BioGRID) [PMID 25814554]; SRC (IntAct/BioGRID) [PMID 22402981, 25814554]; SSBP4 (IntAct/BioGRID) [PMID 32296183]; STAT3 (IntAct/BioGRID) [PMID 25814554]; STAT5B (IntAct/BioGRID) [PMID 32296183]; TASOR2 (IntAct/BioGRID) [PMID 32296183]; TEC (HPRD) [PMID 9178903]; TERF2 (IntAct/BioGRID) [PMID 25814554]; TGFBR2 (IntAct/BioGRID) [PMID 26186194, 28514442, 33961781]; TMEM52B (IntAct/BioGRID) [PMID 28514442, 33961781]; TNK2 (IntAct/BioGRID) [PMID 32296183, 35429500]; TNNC2 (IntAct/BioGRID) [PMID 25814554]; TNNI1 (IntAct/BioGRID) [PMID 32296183]; TP53 (IntAct) [PMID 32606738]; TRIM25 (IntAct) [PMID 22810585, 28169297]; TRIM54 (IntAct/BioGRID) [PMID 25416956, 31515488]; TRIM66 (BioGRID) [PMID 31753913]; TRMT2A (IntAct/BioGRID) [PMID 21900206]; TSPAN2 (IntAct/BioGRID) [PMID 25814554]; USP2 (IntAct/BioGRID) [PMID 25814554]; VBP1 (IntAct/BioGRID) [PMID 21900206]; VCP (IntAct/BioGRID) [PMID 25814554]; VSIG4 (BioGRID) [PMID 26186194]; WDFY3 (IntAct/BioGRID) [PMID 25814554]; WRNIP1 (IntAct/BioGRID) [PMID 25814554].
PIK3R3 interacts with YES1 (IntAct/BioGRID) [PMID 32296183]; YPEL3 (BioGRID) [PMID 32296183]; ZBTB18 (IntAct/BioGRID) [PMID 32296183]; ZMAT1 (IntAct/BioGRID) [PMID 25814554]; ZNF281 (IntAct/BioGRID) [PMID 25814554]; ZNF451 (IntAct/BioGRID) [PMID 25814554]; ZNF620 (IntAct/BioGRID) [PMID 32296183]; ZNF767P (BioGRID) [PMID 25814554].
PIK3R3 is in a complex with PIK3CA (IntAct) [PMID 14681455, 20379207, 22402981, 24587488]; PIK3CB (IntAct) [PMID 14681455, 20379207, 24587488, 26140278]; PIK3CD (IntAct) [PMID 14681455, 20379207, 24587488].